GO term: metal cation:proton antiporter activity
Species: Homo sapiens
Database: Gene Ontology annotations
Description: Enables the transfer of a solute or solutes from one side of a membrane to the other according to the reaction: metal ion(in) + H+(out) = metal ion(out) + H+(in).
Identifier: GO:0051139
Synonyms: metal ion:hydrogen antiporter activity; metal ion:proton antiporter activity
Parent terms: is a proton transmembrane transporter activity; is a metal cation:monoatomic cation antiporter activity
Child terms with annotated genes: lithium:proton antiporter activity (1); calcium:proton antiporter activity (2); sodium:proton antiporter activity (16); potassium:proton antiporter activity (16); zinc:proton antiporter activity (6)
Aspect: molecular function
Evidence codes: IBA biological aspect of ancestor; IDA direct assay; IEA electronic annotation; IGI genetic interaction; TAS traceable author statement

Genes annotated directly (1):
- SLC11A1 (solute carrier family 11 member 1): enables, IGI with UniProtKB:P38356 PMID:17932044; IDA PMID:9730978; TAS; IBA; 1 more

Further genes annotated to more specific terms (26):
- SLC9A5 (solute carrier family 9 member A5)
- SLC9D1 (solute carrier family 9 member D1)
- LETM1 (leucine zipper and EF-hand containing transmembrane protein 1)
- SLC30A9 (solute carrier family 30 member 9)
- SLC38A3 (solute carrier family 38 member 3)
- CHP1 (calcineurin like EF-hand protein 1)
- SLC30A5 (solute carrier family 30 member 5)
- SLC9A1 (solute carrier family 9 member A1)
- SLC9A6 (solute carrier family 9 member A6)
- SLC9A3 (solute carrier family 9 member A3)
- SLC9A2 (solute carrier family 9 member A2)
- SLC9B1 (solute carrier family 9 member B1)
- SLC9C2 (solute carrier family 9 member C2 (putative))
- SLC30A1 (solute carrier family 30 member 1)
- SLC9A8 (solute carrier family 9 member A8)
- SLC9B2 (solute carrier family 9 member B2)
- SLC30A8 (solute carrier family 30 member 8)
- SLC38A5 (solute carrier family 38 member 5)
- SLC17A6 (solute carrier family 17 member 6)
- GHITM (growth hormone inducible transmembrane protein)
- SLC9A7 (solute carrier family 9 member A7)
- SLC30A2 (solute carrier family 30 member 2)
- SLC9C1 (solute carrier family 9 member C1)
- SLC9A9 (solute carrier family 9 member A9)
- SLC9A4 (solute carrier family 9 member A4)
- SLC17A7 (solute carrier family 17 member 7)
